# Megaloblastic Anemia

Organism: Homo sapiens
Source: Harmonizome dataset DisGeNET Gene-Disease Associations
Set type: disease
Association: gene-disease associations curated from genetic association studies
Measurement: genetic association by data aggregation from genome-wide association and other genetic association studies

A macrocytic anemia that is characterized by inhibition of DNA synthesis during red blood cell production. (Human Disease Ontology, DOID_13382)

Genes (12):
HP, CUBN, NDUFB3, CBLIF, DHFR, AMN, MIF, MTR, IGF1, MT3, TNFAIP1, MTHFD1

Link: https://www.disgenet.org/browser/0/1/0/C0543641
